Gene list: regulation of organ growth (GO:0046620)
Species: Drosophila melanogaster
Database: FlyEnrichr library GO Biological Process GeneRIF Predicted zscore
Set type: genes predicted for the term from their co-expression with genes already linked to it

Genes (15):
- aop (anterior open)
- Ge-1 (Ge-1)
- kuz (kuzbanian)
- Lam (Lamin)
- Pabp2 (Pabp2)
- pod1 (pod1 coronin)
- pzg (putzig)
- Spc105R (Spc105-related)
- sqd (squid)
- Src42A (Src oncogene at 42A)
- tara (taranis)
- Trl (Trithorax-like)
- tsh (teashirt)
- Vang (Van Gogh)
- Wnt5 (Wnt oncogene analog 5)
